Set: ATRFLOX
Species: Homo sapiens
Database: Harmonizome dataset Klijn et al., Nat. Biotechnol., 2015 Cell Line Gene Expression Profiles
Description: disease: colorectal carcinoma (Cell Line Ontology, CLO_0001764)
Set type: cell line
Association: gene-cell line associations by differential expression of gene across cell lines
Measurement: gene expression by RNA-seq

High expression (463):
ABHD10, PDP1, CTR9, KITLG, TCF7L2, ITPRID2, COX15, TCF25, VTI1A, NR1D1, AP1S3, CPOX, MCMBP, PPP3CA, SNORD25, STK39, AKAP12, MPP7, RNF141, NR1D2, VPS9D1-AS1, EIF3A, HSP90AB1, TRIM72, METAP1,
ARHGEF19, NOLC1, PDCD11, M1AP, CIBAR1, RAC3, DNAAF3, FAT1, ZDHHC6, ERRFI1, TRIB1, CACUL1, GRPEL2, SLC30A3, GCAT, ARHGAP12, MSX1, TRUB1, RFC5, MTAP, GTF2H3, GSTO2, KLHDC4, CYB5B, SEC23IP,
IER5L, MTUS1, PDE4B, CBLL1, BMS1, SPATA2L, IRAG1, MRPL10, ANKRD19P, SLC68A1, GNAI1, CPNE7, KANK3, L3MBTL3, PER1, CHTF8, GLG1, THRAP3, CUTC, CNNM2, BCORL1, NPM3, ANKRD11, KLF10, CILP2,
LCOR, CDT1, ZBTB20, INTS2, PPRC1, TERF2, CLDND1, DYNLL2, TK1, SYTL3, IMPDH2, ADNP2, PRDX3, CHUK, ACTG1, NHLRC2, FASN, FDXR, NEIL2, HIF1AN, RTBDN, PPP3CA-DT, AGPAT5, GRSF1, RECQL4,
EDRF1, ADAP2, EZR, SMNDC1, SNHG1, KCNH3, DDX46, PABIR2, CTU2, VPS9D1, MTX3, SLC38A2, TWNK, NECTIN3, PNPO, PLK3, XRCC6, CDC42EP1, TRIOBP, METTL15, USP10, SLC25A3, SH3RF1, EIF4A3, RRN3,
TNFRSF18, POLL, ESPN, XAB2, PAFAH1B2, SNORD48, SEMA6B, HSPD1, KRR1, SRP68, NFAT5, LOC143188, CFD, GRIN1, GEMIN5, CYP27B1, CEP95, SRSF6, ASIC1, RTN4RL2, GAMT, C1QBP, RPL22L1, TRAP1, PLCB3,
CTC1, NME1, ANKRD40, RBM12B, IER2, ISYNA1, SFR1, PYCR1, TRIM66, PALD1, RAB26, USP46, TRA2A, ACTR5, RAP1GAP2, EFR3A, CCNT1, SUFU, PLRG1, ATP6AP1L, TSPAN5, OTX1, PLIN5, DHDH, RHBDD1,
C16orf46, CUEDC2, HMGA1, B4GALT5, SDAD1, RSPH3, ATG12, MLXIPL, SERTAD2, PHLDB2, EPOP, ARHGAP18, PRKACB, DDX42, PTPN11, TMEM67, PSMD12, FHAD1, IER3, RSAD1, ATP5F1D, EGR1, POP1, TGIF1, CLOCK,
NFXL1, ERI1, MSH4, TOP1, SOCS6, KLF2, TSC22D1, EMC8, TONSL, FBXO44, MED13L, PRPF40A, NAF1, CCDC57, CHMP1A, DEF8, DCTN4, IRS1, LSM4, FER1L5, LOC100506860, ACACA, ACADSB, CFAP43, CRLF1,
NOL11, PPIE, POLR1E, DCP1A, PAICS, CSNK2A1, SAMD13, SLF2, SUPT16H, TKFC, AP3S1, GRID2IP, KANSL1, GOT1, ULBP1, SNHG12, EEF1AKMT2, FRAS1, FBXO6, NUCLEOLIN, FANCA, ARIH1, AXDND1, CSPP1, DCAF1,
PPAT, DUOX1, ARHGAP29, MYH15, F2RL1, ABRAXAS2, PHLDA2, STX10, RAET1K, TIAL1, TRIM59, MRRF, TMEM59L, MRPS23, PKN3, ZNF518A, ELFN2, TRIM28, RPF1, TFAP2E, EME1, MMS19, FBXO2, ATF3, RPS6KB1,
POLRMT, TMEM52, NAGS, HELLS, MT1E, POLR2A, FAM169A, NDUFB10, C17orf58, ZNF280C, CHPF, SNRNP48, BBS10, DNAJC16, OSBPL8, GNL3, FBXL16, DLX4, ZNF778, TMEM74B, SHTN1, CACNA2D2, SMARCA5, SMARCD2, SPOP,
WRAP73, SGTA, ARRDC4, SORD, PIP5KL1, FANCD2, DBP, RAD51C, TNRC6B, PES1, TMEM161A, PPFIBP1, REEP6, MRPL38, MMS22L, MCM3, MKI67, ZKSCAN3, PDE4A, ZNF770, TOR1AIP2, NOB1, RRM2, CHAC1, BAIAP3,
VARS1, PRR14L, PDZD8, MEN1, KLHL8, GPAM, SSX2IP, GCN1, C19orf48P, LHPP, WDR43, SRSF1, TUBB4A, ACSF3, STXBP4, NCAPG, MAVS, PHLDA1, CCDC124, ESCO2, AP1AR, ZKSCAN2, DNAJB14, IQCN, GRPEL1,
DCXR, DUSP5, PMPCA, SHPK, KICS2, CWF19L1, PWP2, KAT7, PPP1R10, B3GNT4, POLR1B, NOS3, ABLIM1, EIF5B, MUC3B, RAVER2, MRPL12, DGKQ, MAK16, HSP90AA1, UBE2O, RNF208, NUP188, UBFD1, HUWE1,
POFUT3, CKB, LRFN1, TTC19, RPRD1A, KHSRP, NOC2L, COG8, SOCS7, RINL, SYNCRIP, LMNB2, TRAF7, OTUD6B, CPNE3, NUP85, MAN1A1, SPOPL, BTRC, XRCC5, RAD23B, CFAP97, GCSH, ATMIN, CCDC137,
CARM1, HNRNPM, CRABP2, NAA15, NOC3L, UNC13A, SART3, CFAP263, ASF1B, MAPT, PABPC1, MUC3A, GDF15, PARD6G, POLE, ZNF121, MID1IP1, LINC00482, GBF1, SAE1, UTP18, PFKM, THAP9-AS1, MED13, POLR3G,
ADIRF-AS1, RSPO1, CORIN, DDHD1, GRIN2D, SLC25A39, DDN, DBNDD1, MST1P2, TNIK, METRN, PARP2, CNOT6, BTBD1, RPA1, LTA4H, HOOK2, EAF1, C19orf25, XPNPEP3, ZNF827, SMARCC1, NUP58, TSLIG3B, USP19,
TUFM, BCCIP, ZMYM1, RMI1, THUMPD3, WDR82, USP39, TOMM22, EML3, DDIT3, KXD1, SAP30BP, PRKDC

Low expression (632):
SPAG5-AS1, BLTP2, CROT, ZNF836, FAM3A, GUSBP1, SCCPDH, ZNF140, PHF14, TCEAL1, LMBRD2, DNAH7, NIPSNAP3B, TIMM17B, EXO5, ZNF529, MSH3, EMC3, NNT, SMAP1, H4C8, B3GAT2, TP53TG1, ARV1, LINC00667,
NCOR1, QNG1, SPAG16, SLC35F5, KCNMB3, ACOT2, ZNF571-AS1, ACOT1, STAT5B, CHIC1, SLC38A6, ZFP69, YIF1A, RIT1, KRABD3, CASD1, LOC100133286, MORC2-AS1, ZNF253, ZNF605, SUMO3, POTEKP, ANKAR, TXNIP, LTN1,
ASTE1, TOGARAM1, SLC25A44, STAT5A, PPP2R3B, MIR4657, RNF113A, ZNF26, H2BC21, CBR1, LOC284023, CIDECP1, ZNF432, TAPBPL, MAP2K6, IFT70B, AMIGO1, MIR671, ST20-AS1, RABIF, ZNF841, RIMKLB, SANBR, SRP54, ZNF571,
ZNF688, EOLA1-DT, PIK3R3, ST20, SNRNP35, LOC100652972, PIGC, H2BC4, RORA, SEC22A, ZNF785, H2BC6, ZNF461, METTL9, LINC00938, SYCP2, AQP11, MANSC1, CCDC106, JPX, LOC389247, GSAP, TMEM60, DKFZP586I1420, NPL,
CCDC61, COMMD7, PRDM2, SIRT2, ACOT8, POLR2J2, TFPT, ZNF773, NRIP1, TARBP1, C5, NEURL2, BSX, TBC1D13, SLC71A1, TLE4, ZNF20, H2BC13, PARP10, MTG1, TTC3P1, POLE4, ACSS1, FUNDC2, ZNF625-ZNF20,
TXNDC9, ZFP69B, CHFR, LOC100506639, ATOSA, AGBL2, H3-3A, BCL2A1, NIM1K, KLHL3, ZNF223, POLR2J3, SEMA4A, CD99L2, VMAC, ZNF789, CCPG1, ZNF284, PRORSD1P, H2BC7, ST7-AS1, SFT2D3, SCRN3, B3GALT6, UPK3BL1,
TARS2, CAPS, C9orf152, HSPA6, C1orf162, CNPY4, THAP2, BGLAP, ENTPD3-AS1, LINC01176, CD14, TEX28, SMPD1, MLH1, CASP3, MBD4, MIR1825, ZNF563, H3C2, PPP2R2D, GSTM3, SLC35A4, MINDY1, NF1, ENTPD3,
CD27, LOC100132356, APOL3, DMAC2L, MIR555, EXOC4, LOC374443, H2BC11, ZSWIM3, OPN3, ZNF850, STX4, NIPSNAP3A, SKP1P2, ZNF550, TNFRSF14, EOLA1, WDPCP, PPP1R3D, AMACR, TFE3, TCEAL3, CTSF, ASH1L-AS1, DNAAF4-CCPG1,
PIGN, VLDLR, ETFRF1, ZNF527, HEATR4, RARRES1, MXD1, DYNLL1, C1QTNF3-AMACR, AKAP5, ACP4, EDEM1, SSPN, PHOSPHO2, PSMB8, RIOX1, ATR, IRF2, TTC32, C1orf56, EXOC3-AS1, PURB, DYNC1I2, RNF181, MT-TQ,
LOC286437, RWDD4, RCN3, TMEM126A, MSL3, SLC24A5, TTLL11, UVRAG, DPY19L2P2, C19orf12, PRADC1, GOLIM4, GPR137, GUSB, VN1R1, PPP1R11, ZNF404, CKLF-CMTM1, ORMDL1, ST7-OT3, PIGQ, CKLF, ZNF419, LOC646214, BMF,
STS, ATG2B, IRF2BP2, NDUFA12, ZNF846, LEPROT, PGBD4, PGAM2, BABAM2-AS1, CIDEC, MFSD1, PRR29, CYB561D2, PKD2L2, ST7, ASB8, VIL1, TAPT1-AS1, FTX, ZNF681, WASHC3, RN7SL1, USP47, APOL4, MT-TI,
WIPF1, H2AC6, LOC646719, ROBO1, MIR7-1, ARL6, SOS2, ZRSR2, ARPC3, STOML1, USP35, CDK13, CCT6A3P, SLC25A13, RHBDL2, SLC61A1, STKLD1, RHCE, ANKS1B, TUBB1, EFCAB5, ARRDC1-AS1, ZNF726, SPDYA, NRL,
SLC39A5, SPATA25, SLC7A7, LOC643072, AAMDC, ZNF154, SAMD9L, DHFR2, PQBP1, STARD7-AS1, GLS2, COMMD1, ZNF876P, TUG1, SRP9, UGP2, POLR2J4, PLA2G15, LINC00235, SEC63, CARD6, ROMO1, ZNF510, GARIN1A, TIGD7,
CCDC127, EMC7, TXNDC15, TM2D1, ERP44, SLC35E3, USP21, IFT70A, TM4SF1, ZNF586, HARBI1, B3GNT1, RAMAC, SPCS2, H2BC17, ZNF709, APOL6, H2BC5, TPM3P9, NAGK, KMO, CHPT1, NDUFB3, PPP1R3F, MTND2P28,
ZNF433, ABHD16B, ROM1, TRAPPC2B, LCMT2, PPT1, ZNF274, ST7-AS2, MX2, TMSB4X, TRMT61B, NEDD9, ANKIB1, IL32, FAM174B, H1-2, PTRHD1, RNF24, NHLRC3, SNX15, SPEN-AS1, YIPF4, ING2, RPPH1, PKD1L3,
EFHC1, RAP1B, THAP8, ORMDL2, SCARNA9, RIC8A, ZNF174, SUSD6, TAGLN2, LOC100505991, ZNF506, GBP1, RSPH9, LMBRD1, KCTD21-AS1, COA3, LMO7, LINC01465, IGFBP4, H2AC13, CBS, AOPEP, ZNF844, PMEPA1, KCTD21,
LITATS1, H4C16, RAB22A, RAB40C, ZNF674-AS1, COMMD9, ZNF671, MPG, NRCAM, GNB4, DHRSX, SMAD5-AS1, ARFGAP3, WDR5B, MIR22, RGS11, AACS, ZNF747, SSR2, ZMYM2, TNFSF13, ITGB2, MCCC1, CMC4, RARB,
APOL1, MIR22HG, MAPDA, VPS54, FANCF, PDIA3P1, COX14, ZNF547, NRM, DENND4A, DHX36, RBM15B, DTX3, HDGFL3, GTF3C6, ZNF141, IL10RB-DT, MPV17, ITGB1BP1, ZNF266, ZNF446, CORO7, LY75-CD302, LOC286367, ACTL10,
CLK4, H2BC15, C2orf68, MAP3K7CL, LBH, DYNLRB1, KMT2C, MAP1LC3A, CGAS, CALM2, XXYLT1, TRAF3IP2-AS1, COA6, LOC100129361, TMEM59, AGA, PMF1-BGLAP, ZNF813, ZNF350, CHPF2, PRKCI, CBFA2T2, ATPSCKMT, ZCWPW1, HEXA,
ZNF442, GNAO1, SLC33A1, EOLA2, LOC100508329, INCA1, SKIL, LOC646021, MCEE, PPP2R3C, LINC00921, RRP8, CDKN2AIP, SBDS, LOC100294145, THTPA, ALAD, ZNF84, AP4B1-AS1, PMF1, ZNF300, DEMA1, SERINC1, NUP210L, SYCP3,
BABAM2, AMZ1, SNURF, STAG3L2, FLCN, LOC145837, RAB11FIP3, PLEKHA8P1, SDCBP2, H4C5, ZNF441, LOC124685, PODXL2, CCDC181, SPDYE1, CENPK, GTF2IRD1P1, SNRPN, LOC100510710, IAH1, ZNF615, THOC1, RASL10B, ZNF234, ZNF599,
SEPSECS-DT, GUCY2C, ACTR1B, ELMOD3, LOC648987, CYB5R1, HYCC2, CD302, ZBTB18, ERAP1, SUGT1P3, CPEB2, CCT6A, PDZD11, ATG2A, TCF19, ZNF213-AS1, APOC1, UFC1, GCGR, MT-TV, AAR2, DNASE1L1, PI4KB, CABYR,
CD27-AS1, SEC61B, EDEM3, TMX4, DHX58, SNORA2C, SKIC3, YPEL5, TBCC, FAM120C, LOC401320, TAS1R3, H2AC11, THUMPD3-AS1, ATP6V1C2, SMG1P7, TNIP1, CATSPERD, IFT20, PDIA6, SELENBP1, LINC01816, SPATC1L, BORCS8, WAC-AS1,
ARL2-SNX15, RAB30-DT, PRMT6, ERLEC1, OAS1, LOC220729, HBP1, CLIP3, H2BC12, CYB561D1, MTCP1, FLRT1, CA5BP1, RAB24, ZSCAN25, SNX29, IFI16, ZNF772, GPRASP1, FEZ2, LOC644762, KCNH4, QPRT, VPS50, HSF2BP,
MYL6, L3HYPDH, MLLT11, HSPA1L, LINC01560, OAS2, TAF7, LACTB, SCARNA17, EIF2B3, SDHAF2, AIDA, ATOX1, COA8, UCHL3, HGSNAT, ST3GAL3, STAP2, ZFR2, LOC153684, MRPS11, FUZ, SLC25A53, ANAPC13, RPL23P8,
BTD, SMDT1, APOL2, ZNF155, PRH1-PRR4, CHRNB2, MGAT2
